COA3 (Saccharomyces cerevisiae): relations recorded in curated interaction databases

COA3 interacts with COA1 (BioGRID) [PMID 20876281, 21470975, 23979592, 27030670]; COX14 (IntAct/BioGRID) [PMID 20876281, 21068384, 23979592]; COX15 (BioGRID) [PMID 23979592]; COX20 (BioGRID) [PMID 27550809]; COX5A (IntAct/BioGRID) [PMID 21068384, 23979592]; COX5B (IntAct/BioGRID) [PMID 21068384]; DPH1 (IntAct) [PMID 16554755]; DPH2 (IntAct) [PMID 16554755]; HGH1 (IntAct) [PMID 16554755]; MSS51 (IntAct/BioGRID) [PMID 20876281, 21068384, 21470975, 23979592, 24942160, 27030670]; NAB2 (BioGRID) [PMID 19840948]; SSA1 (IntAct) [PMID 19536198]; SSA2 (IntAct) [PMID 19536198].
COA3 is in a complex with COX14 (IntAct) [PMID 14681455, 21068384]; MSS51 (IntAct) [PMID 14681455, 21068384].